trichohepatoenteric syndrome 2
Danio rerio, Alliance of Genome Resources disease annotations

A trichohepatoenteric syndrome that has material basis in homozygous or compound heterozygous mutation in the SKIV2L gene on chromosome 6p21.33.

Identifier: DOID:0111416
Synonyms: SKIC2 & SKIV2L-RELATED DISORDERS; SKIC2-RELATED CONDITION; THES2
Parent terms: is a trichohepatoenteric syndrome
Evidence codes: IEA electronic annotation

Associated genes (1):
- skic2 (SKI2 subunit of superkiller complex): implicated via orthology, IEA based on SKIC2 (Hsa)
